Organism: Drosophila melanogaster
Source: Alliance of Genome Resources curated wild-type expression
Further genes annotated only to more specific terms: 620

Genes expressed here (49):
- Octbeta2R (Octopamine beta2 receptor): (adult stage, in situ reporter) PMID:25743690
- CG1648 (uncharacterized protein): (adult stage, in situ reporter)
- Pdfr (Pigment-dispersing factor receptor): (adult stage, RNA in situ) PMID:16242403; (adult stage, immunohistochemistry) PMID:16242402
- 5-HT2A (5-hydroxytryptamine (serotonin) receptor 2A): (adult stage, in situ reporter) PMID:17443822
- Npl4 (Nuclear protein localization 4): (adult stage, in situ reporter)
- Pdcd4 (Programmed cell death 4): (adult stage, in situ reporter)
- per (period): (adult stage, in situ reporter) PMID:10842219
- CG1640 (uncharacterized protein): (adult stage, in situ reporter)
- Tdc2 (Tyrosine decarboxylase 2): (adult stage, in situ reporter) PMID:20967276; (adult stage, in situ reporter) PMID:18799671
- Dop1R1 (Dopamine 1-like receptor 1): (adult stage, in situ reporter) PMID:20376353
- Trhn (Tryptophan hydroxylase neuronal): (adult stage, immunohistochemistry) PMID:20177707; (adult stage, in situ reporter) PMID:20520823
- TkR99D (Tachykinin-like receptor at 99D): (adult stage, immunohistochemistry) PMID:16193493
- TyrRII (Tyramine receptor II): (adult stage, in situ reporter) PMID:25743690
- Vmat (Vesicular monoamine transporter): (adult stage, immunohistochemistry) PMID:16189511
- ey (eyeless): (adult stage, in situ reporter) PMID:19140035
- AstA (Allatostatin A): (adult stage, in situ reporter) PMID:22345563
- prt (portabella): (adult stage, immunohistochemistry) PMID:22017990
- ChAT (Choline acetyltransferase): (adult stage, in situ reporter) PMID:18803813; (adult stage, immunohistochemistry) PMID:11920702
- qvr (quiver): (adult stage, immunohistochemistry) PMID:20010822
- esg (escargot): (adult stage, in situ reporter) PMID:17299758
- Wnt5 (Wnt oncogene analog 5): (pharate adult stage P8, immunohistochemistry) PMID:25981040
- CG6724 (uncharacterized protein): (adult stage, in situ reporter)
- NPF (neuropeptide F): (adult stage, in situ reporter) PMID:18803813
- IA-2 (IA-2 protein tyrosine phosphatase): (adult stage, in situ reporter)
- fru (fruitless): (adult stage, immunohistochemistry) PMID:15211467; (pharate adult stage, immunohistochemistry) PMID:15211467
- hth (homothorax): (adult stage, in situ reporter)
- sNPF (short neuropeptide F precursor): (adult stage, RNA in situ) PMID:18803813; (adult stage, immunohistochemistry) PMID:18803813; 1 more
- Eaat2 (Excitatory amino acid transporter 2): (adult stage, in situ reporter) PMID:21484805
- alpha-Cat (alpha Catenin): (adult stage, in situ reporter)
- Sytbeta (Synaptotagmin beta): (adult stage, in situ reporter)
- Tbh (Tyramine beta hydroxylase): (adult stage, immunohistochemistry) PMID:19160504
- Lk (Leucokinin): (adult stage, immunohistochemistry) PMID:19941006; (adult stage, in situ reporter) PMID:19941006
- cry (cryptochrome): (adult stage, immunohistochemistry) PMID:18663237
- apt (apontic): (adult stage, in situ reporter) PMID:23447613; (adult stage, immunohistochemistry) PMID:23447613
- TrpA1 (Transient receptor potential cation channel A1): (adult stage, in situ reporter) PMID:24367706
- chrb (charybde): (adult stage, in situ reporter)
- Fas3 (Fasciclin 3): (adult stage, in situ reporter)
- smash (smallish): (adult stage, in situ reporter)
- TkR86C (Tachykinin-like receptor at 86C): (adult stage, immunohistochemistry) PMID:19022310
- Sema1a (Semaphorin 1a): (prepupal stage P4, immunohistochemistry) PMID:12436113; (prepupal stage P3, immunohistochemistry) PMID:12436113
- Sh (Shaker): (adult stage, immunohistochemistry) PMID:20010822
- dlg1 (discs large 1): (adult stage, in situ reporter)
- ple (pale): (adult stage, in situ reporter) PMID:26073942
- for (foraging): (adult stage, immunohistochemistry) PMID:23284741; (adult stage, immunohistochemistry) PMID:17701979; 1 more
- kcc (kazachoc): (adult stage, immunohistochemistry) PMID:16943550
- Poxn (Pox neuro): (adult stage, in situ reporter) PMID:31285267
- Optix (optix): (adult stage, in situ reporter) PMID:18395827
- HisCl1 (Histamine-gated chloride channel subunit 1): (adult stage, immunohistochemistry) PMID:16822982
- D (Dichaete): (adult stage, immunohistochemistry) PMID:22648855

Structure: adult protocerebrum
Protocerebrum of the adult brain.
Identifier: FBbt:00007145
Parent terms: is a protocerebrum; is a adult neuromere; part of adult supraesophageal zone
Child terms with annotated genes: adult central complex (213); adult mushroom body (222); adult optic lobe (436); adult lateral horn (20); superior lateral protocerebrum (17); superior medial protocerebrum (27); anterior optic tubercle (10); adult great commissure (3); adult great commissure (3); inferior neuropils (11); superior intermediate protocerebrum (7); cell body rind of adult protocerebrum (121)
